# insulin secretion involved in cellular response to glucose stimulus (GO:0035773)

Organism: Mus musculus
Source: miEAA, GO Annotations indirect mature

microRNAs (52):
mmu-miR-101a-3p mmu-miR-101b-3p mmu-miR-106a-5p mmu-miR-107-3p mmu-miR-10a-5p mmu-miR-10b-5p mmu-miR-1195 mmu-miR-1199-5p mmu-miR-129-5p mmu-miR-1298-5p mmu-miR-1306-5p mmu-miR-144-3p mmu-miR-149-5p mmu-miR-15a-5p mmu-miR-17-3p mmu-miR-1946a mmu-miR-1946b mmu-miR-199a-5p mmu-miR-19b-3p mmu-miR-205-5p mmu-miR-20b-5p mmu-miR-210-3p mmu-miR-24-3p mmu-miR-26a-5p mmu-miR-297a-5p
mmu-miR-298-5p mmu-miR-301b-3p mmu-miR-3069-5p mmu-miR-3082-3p mmu-miR-3082-5p mmu-miR-3089-5p mmu-miR-31-5p mmu-miR-324-3p mmu-miR-339-5p mmu-miR-342-3p mmu-miR-343 mmu-miR-34a-5p mmu-miR-34b-5p mmu-miR-34c-5p mmu-miR-363-5p mmu-miR-377-3p mmu-miR-380-5p mmu-miR-425-5p mmu-miR-449a-5p mmu-miR-449b mmu-miR-449c-5p mmu-miR-496a-3p mmu-miR-5101 mmu-miR-546 mmu-miR-712-5p
mmu-miR-876-5p mmu-miR-877-5p
